Organism: Homo sapiens
Source: Harmonizome dataset GeneRIF Biological Term Annotations
Set type: biological term
Association: gene-biological term associations from literature-supported statements describing functions of genes
Measurement: association by literature curation

Genes (7):
ERCC2, ALYREF, XPC, THOC1, NEDD4, OGG1, THOC5

Gene set: tho
